Organism: Homo sapiens
Source: miEAA, NPInter mature

microRNAs (7):
- hsa-miR-885-3p
- hsa-miR-136-3p
- hsa-miR-1197
- hsa-miR-558
- hsa-miR-942-5p
- hsa-miR-621
- hsa-miR-647

microRNA set: EIF2B4
